Kinase: RAF1 (Raf-1 proto-oncogene, serine/threonine kinase)
Species: Homo sapiens
Database: KEA3, STRING library
Content: functional partners from STRING

Associated proteins (1948):
HDAC11, SHANK2, PALS2, CUL3, BAZ1A, PPP5D1P, FBXW11, PAK2, WHR1, PLCH1, RHOBTB2, SFTPC, TUBGCP2, PTPRD, PDE4A, GRB2, MED14, SIL1, RPS6KA4, SPEN, RASL11A, IPCEF1, IL16, RIT2, PHLPP2,
BCL2L1, RPS6KB1, NFATC3, RBL2, TRIB1, MED27, UBE4B, DIDO1, PDZD7, SST, UBE2R2, SPRED3, FKBP5, SMARCA4, KRT19, FKBP1A, GRK3, ELK3, UBE2K, NOTCH2NLA, PPP2CB, RABL2B, DOCK1, MAD2L1, FRMPD2,
PDZD2, C12orf57, KIF16B, BAZ1B, TSC22D3, PLCH2, ANXA6, PEA15, UBE2D3, CDK20, PISD, ATG5, RIT1, CBL, VAV3, CWC22, DIS3L2, FCER1G, BMP8A, TPR, ANKRD17, ATOH1, XRCC3, TLR7, PLCG1,
ABI2, TGFB2, HPCA, MPHOSPH8, EFNA2, HSP90AB1, ITPR1, RLF, RASAL2, PLA2G4D, CYCS, CSNK1A1, PARD3, PTPN3, STK26, RNGTT, DNAJC27, ACTG1, RAD51C, TAF7, ABCG2, ARPC1B, RHOA, GPRASP2, EFNB3,
ETV6, UBR5, PATJ, DVL1, BCR, PIK3R1, MYB, SH3RF3, PDGFRB, PGGT1B, PLEC, PREX2, ARF6, IGHV3-11, CSNK2A3, TAB1, CDK2, RRAS2, AKT1, RAD51D, PARD6G, MAP3K6, PPP2R5C, ENO1, TPTE,
MAP3K2, RAD23B, EPS15, SSTR4, MAP2K3, NHERF4, KIF23, TADA2B, KRT8, SOX2, RERG, CECR2, EFNA5, AKR7A2, MYO9A, CALML6, INHBB, NTF3, VAV1, NKX1-2, DUSP10, IL13, BAD, PTPRS, GDF5,
CALM1, MDM2, PTDSS1, RICTOR, PELI1, CUL1, IQGAP1, SOCS3, SPRED1, LBX1, MOB3C, MAPK9, SOS2, OS9, UBE2E3, G3BP2, BMP15, AKT1S1, CLASP2, RHOBTB1, CHEK2, MMP14, ZBTB7A, CASP3, AREG,
SIRT1, SNAI2, PTPN5, IPMK, HELZ2, KIT, FOXO3, NUP107, RGL1, HSF1, ZNF706, CYTH4, RHBDL2, RPL10, ITGA8, CDKN2B, UGP2, CCNK, RPS6KB2, TSC2, HSPA8, BCAR1, TCF20, KIAA1614, GDF6,
ORC3, BOLA2B, LRRC4, PPP5C, SRPK1, TLX1, H4C13, FBXW7, NCOA4, DOK6, LRRC7, EPHA2, TBX6, CNKSR2, RAB11A, BOLA2, CATSPER2, UBC, CALU, KIAA1549, FOS, HIPK4, TLR8, MTOR, PTPRH,
CPLANE2, PI3, FCGR2B, LATS1, DRD3, PHF8, GLI1, MYL2, PRAM1, DERL1, KDM5A, VCP, STK11, ZBED6, CNKSR1, PPP1R12A, ATR, KLC2, CNOT10, CREB1, MAP2K5, CRKL, PIK3R2, CDK3, CLDN16,
COPS5, BMPR1B, EIF4E, WNT3A, CD209, TXNDC9, RNF20, NCF1, DLG1, DUSP12, TAF7L, AURKA, ESR1, FKBP1B, OCLN, ARF3, FRS3, PHAX, NRG1, FMN1, TJP3, EIF4A2, DIS3, GTF2E2, CYTIP,
UBR1, BRCA2, AGRN, TNFAIP3, SIN3A, RASSF1, BCL2L11, HCK, BARX1, HSPA14, MAP3K13, STUB1, DOK1, PLA2G1B, RASGRP3, MED30, NTRK3, CDK11B, TRIB3, GOPC, MED1, CDKN2C, PARD6B, PLK3, GNG4,
PAK1, SDAD1, NF1, GDF10, TLR6, TRIO, USP32, HSPBP1, RALB, GRIP1, DOCK3, MED24, TRAP1, YWHAH, ARL5A, MYSM1, JAK1, RGS4, PLCG2, HSPD1, CSF2, ARL4D, CENPE, FOXO1, SPRY2,
APOA1, CCND1, PAQR3, ARL11, RASGRP1, EIF4G1, FADD, MED15, FKBP14, EIF4A1, FAM114A2, WASL, RHOC, RAPGEF3, EIF4G2, RASL10B, ZC3H4, FZD9, C8orf33, CFL1, MZT2B, PSMC6, UBL7, DOK3, PIDD1,
USP15, MAP3K10, RGS12, CLK1, ATP7A, PEBP4, INPP5B, PAK3, RBM34, CLK2, RIPK2, CDC73, KIF15, DGKB, PTPRU, PGR, ARR3, ALG2, CERS1, SRGAP3, AKAP9, SACK1D, PKLR, MKRN2, EP300,
RABL2A, PTPN1, RHOBTB3, RABGEF1, PLA2G4B, BIRC3, UBE2L3, ST13, RASA4, FYN, SAP30BP, PEBP1, SGK3, FOXD3, NPM1, RPS6KA2, TSSK1B, CAMK2B, TRIM24, RAC3, ITSN1, CYTH2, PDE1A, ZNF618, SYK,
IGLL5, RFXANK, GINS1, LARP7, REL, REM2, RTL10, PRKACB, BAX, FCER1A, CHKA, CDC42BPG, PAG1, MTHFD2L, POLE4, FRAT1, PPM1N, RGS16, CIB1, ARL17A, NOTCH1, PTPRK, ARL10, CRK, MAP3K7,
POGZ, PRPF6, PIK3R5, NEK11, ROBO4, CDH17, EPO, TLR5, RRAD, CSNK2A1, HSPB2, IP6K1, DOK4, MCM3, DPY30, IQSEC1, PPIG, BMP4, DIRAS3, RAP2C, AKT3, ZC3HAV1, GDF15, ITGB3, GNRHR,
FGB, CDC45, TMEM214, ERAS, FOXB1, STK4, EFNA1, PDE8A, PAK5, CDC37, RAN, EIF4G3, RXRG, RAPGEF4, MEF2A, CD4, GRAP, CXCR4, CD40, RHOU, YY1, OCRL, CTTN, MMP2, MAPKAPK2,
HCLS1, UBE2E1, RET, PALS1, MARK3, ADCY6, FRS2, CD34, SYNJ2, CCNB1, H4C12, SRMS, SCNN1B, TEK, TBK1, SEPHS1, HDAC6, HRAS, NODAL, WDFY2, RAB14, SSTR3, POTEF, CUL4B, SPRY4,
TTI2, ETNK1, PPP3CC, NQO1, ROCK2, ABL1, CHGA, PTPRJ, INHA, ZC3H18, ATAD3C, TRAF1, ANKZF1, PREX1, PLD1, TBKBP1, PTPRO, TSSK2, LCK, SASH1, HNRNPDL, DNTT, INPP5K, NGFR, RGS17,
INS-IGF2, ZFAND3, GDF1, FKBP4, DDX53, USP10, FOXA2, ATAD3A, SGMS2, PIK3CB, MLST8, PLA2G4F, LBX2, FYCO1, ZFAND4, GDF11, ALK, PPP1R16B, BIRC7, RAC1, ITCH, IKBKG, ANXA5, VEZF1, PPP2R2B,
TLR3, CFL2, CDC25B, RGS10, PEX5L, LNX1, CYP3A4, MAPK12, PPP2R2A, AHR, CERS6, SAMD5, KIF20A, MSN, SACK1C, SSH2, INHBA, ENO2, STAT3, CCM2, RAP2B, SAP130, NUP214, PTPN23, MMP9,
RAP1GAP, RAPGEF1, MAPK11, EGR2, PHKA2, MYC, GRIN2B, CRB2, CAV1, ADRB2, SGMS1, CUL4A, SFN, PTCH1, UBE2E2, PLCL1, TERF2IP, FAS, TXN, CDC27, GRID2IP, STMN1, MDK, ERBB3, MSTN,
SRSF2, RAB25, ALX1, ARL9, NOTCH2, MMS19, CHKB, PPP2R3B, MKKS, MPP2, VEGFB, H4C15, GP1BB, PPP1R12B, SHC1, LGALS4, CASP9, RCC1, KDM4A, LAT, ESR2, NUMB, CFTR, DUSP8, E2F3,
IGF1, GRM1, NTF4, DNAJA1, WWTR1, DGKE, RAB4A, FASLG, PPM1A, RGS19, PLCL2, UBE2N, RHEBL1, TIMELESS, FGF1, E2F5, BMPR1A, CASP2, TMEM47, TLR2, WDTC1, SEPHS2, PRKD1, USP28, SCAF8,
UBE2S, EIF4B, SYNJ2BP, PTPN14, UCK2, YBX1, ARL6, GRIP2, SMAD2, H3-3B, ERLEC1, YWHAE, CIAO2B, TLX3, RHOJ, ACVR2B, MAPK1, AP3B1, MYD88, ATXN2, TIAM1, ARL15, PTPN21, CAT, ARHGAP29,
SH2D1B, CHD8, OCM2, CC2D1A, CTLA4, DOCK5, EGFR, IGFBP7, MBP, RASL10A, AZI2, ARNT, IL6, XIAP, CSNK1D, ASF1A, SNX31, GDF7, NUP160, GGT1, H4C8, DMPK, RHOT2, TNFRSF10B, ARL1,
CDH5, GOLGA5, BMP8B, AXIN2, EGR1, RASA4B, COPS7A, SPOP, PTPRN, MRPL16, AGK, KDM2A, GYS1, RAB11B, TIMP1, FBXO7, CCDC6, SYMPK, CCL2, TRIP10, PAK4, TMEM70, ICMT, CARD11, CDKN2A,
LRIT3, FKBP15, UBE2L6, RPS15, PUM2, GRAP2, MYO9B, PLCD4, NKX1-1, ALG1, CD28, SMAP1, HBEGF, VRK3, GNB2, SPRED2, GAPDH, LNX2, USP47, GIGYF2, ALG1L1P, VEGFC, GAL, PTPN22, PDZK1,
EML4, WHRN, IGDCC3, MED7, RAB2B, ITGA5, NFYB, TMA7, PP2D1, CD24, ILKAP, TCOF1, PTPN11, THRA, CSF1, PRKAA1, FMNL1, FXR1, EEF1E1, SYN3, FAT1, AFDN, DYRK1A, UBE2W, SETDB1,
MAP2K2, CCND3, SLC27A4, PTPRG, PTDSS2, ARL4A, WDR64, GDNF, RCAN1, GDF3, GGT2P, TRAF2, SREK1, ETS1, CDC42BPA, HDAC7, ARHGAP35, DUSP1, MAP1LC3A, PELI2, UBE2O, ARL17B, MCL1, GP5, NEMF,
H4C5, BIRC2, H4C3, SHH, GATA3, DOCK2, GUK1, EPS8, SMARCC1, PRKDC, RGS14, PARK7, TIMP4, YES1, MAPK4, TNF, TNS2, RAPGEF2, HERC2, SCNN1A, BMP6, SLK, MCM6, ZFP3, PIK3CA,
SLC27A1, ITGAM, PDGFB, AMH, PTPN18, SAG, PECAM1, FOXO4, TTC1, JAK3, IL3, ELF1, CD38, HPRT1, FEN1, TPX2, PTS, SYNGAP1, MARK2, INHBC, FKBPL, KDM3B, NSMCE3, PPEF1, TRAK1,
RGS9, PRAME, STAT2, BRCA1, AXL, MAPK15, FKBP7, SZRD1, RASL11B, PPP3R1, UBE2G1, USH1C, BRD3, RGS3, ANKRD42, RAC2, PPM1F, BECN1, RHOT1, SOX10, PLEK, PRKG2, KALRN, TAF4, FRMPD1,
GLIS2, INPP5E, NEK10, ARHGAP17, PIK3CG, TRIM23, ASCL1, DOCK4, UBA52, PPP2R5D, CDC6, VDAC1, USP7, E2F6, PI4KA, PIK3R3, FGF13, ARL4C, RASA1, PRKCG, CDH1, ORC2, SH2D1A, NAA20, PPP3CB,
RASAL1, MAP3K5, KDM6A, MCM5, DIRAS1, GGTLC3, CEBPB, TENT4A, SACK1A, LYN, PPP1CA, RGS13, RASGRF1, ST3GAL5, DNAJC7, RGS6, ARL14, RACK1, LGALS3, VENTX, KIF4A, RAB39B, SLC9A5, CBFB, USP8,
ARL8A, SPRY1, STYX, PPP4C, DAB2, SPARC, LRCH4, CDC25C, PKM, VEGFA, UBE2C, INS, EDN1, PIK3R4, ZHX2, RGS18, AANAT, PTPRT, TFRC, TSC1, RERGL, ADRB1, INPP5J, GTF2F1, H4C1,
RACGAP1, RASIP1, ALG11, NR2F1, PGF, RIN1, MOCS3, RGL3, PRKCA, ZNF592, PSEN1, TAF6, FGF2, H3-3A, EFNA3, PLD2, PTPN20, DAPP1, ILK, NFKBIE, RAB5A, SRF, FN1, AGTR1, ANKHD1,
EFNB2, TIMM50, H4C9, DYRK1B, PRKCQ, RASD2, RAB4B, TXNIP, MAU2, GABPB2, SUPT6H, ATAD3B, MTHFD2, SRC, SLC27A6, PPP2R5A, SNCA, SMYD3, BPTF, PDLIM2, RANBP9, IL2, RHEB, YAP1, DCLK1,
ETV1, SLC45A3, VWF, ESRP1, DERL3, ACTB, IGHV3-43D, FLNA, SUGP1, RAB42, BRD4, FKBP3, DSTN, ZFYVE19, RAP1B, ZFAND6, SSH1, GAK, LONRF2, PTPRR, KMT5C, DYRK2, BARHL1, CD44, MAP4K5,
KMT2A, DIRAS2, IP6K2, HSPB3, FRK, NDRG3, IRS1, BIRC6, CHEK1, YEATS2, RPL10L, PDGFRA, COX4I1, ARHGDIA, FGF6, RPS6KA5, ATG7, CCNE2, DUSP2, ABCB1, EIF3D, KSR1, REM1, STAT5B, CA5A,
RXRB, DLG5, KDM5B, FCGR1A, RPS6, EFEMP1, IFFO2, MYL9, DNAJC10, CLIP4, PPP4R1, FKBP10, ZFAND5, DBX1, IL2RA, PMEL, DYM, ACVR1B, TSC22D1, SMC2, PRKG1, MCM7, GMNN, DVL3, ARID2,
ZEB1, TRAF7, NFKB2, KDM6B, CLEC11A, RGL4, HSP90B1, IRF1, GATA1, UBE2D2, IGHV3-15, CASKIN2, DNAJB1, RBM15B, PPP2R1B, BTK, UBR2, ZNF143, FAM174C, VEGFD, PLCD3, SLC27A2, MED17, TLR9, CDC42BPB,
KITLG, DNAJC6, R3HDM1, CXCR5, FKBP1C, RND2, PPM1D, SCNN1D, RGS2, RING1, PLCB2, CDK4, PIN1, PTPRE, LRGUK, CCL4, HDAC4, FGA, ARHGEF7, KDM7A, GP1BA, ATN1, DUSP9, ITGAV, SMAD7,
SKP2, UBB, IL5, SLC2A4, DUSP19, PTPRB, IP6K3, WNT5A, ERCC5, BMF, PCBP2, DNAJB12, TRRAP, UBE2J1, NR2F2, PHB2, ZFYVE1, FKBP2, NTRK1, PTPN2, PTPN9, MED18, IL17RD, UBE2T, SLC9A4,
CFLAR, ARL5C, SYN2, CD274, BMP10, ANKFY1, TG, RBL1, CSNK2B, BMP5, MGMT, FUBP1, STAT4, CRIP1, KLK3, TEAD2, PHLPP1, PBRM1, IRS2, VCL, MAP2K6, MITF, RTF1, ARCN1, TNFRSF1A,
PTPA, FBXL19, DNM1, RAB7B, RHOG, DYNC1LI2, GSKIP, HGF, RAB7A, ROCK1, ARF5, BCL3, NFKB1, ARF4, RPTOR, SHC2, PPARD, HLX, MET, IGHV4-38-2, SESTD1, ITPKC, TLK1, COL18A1, RGS5,
PACSIN3, ARFGAP2, ZNF622, MMP1, CYTH1, HPGDS, PTPRN2, MYOD1, CCND2, SSTR2, PTEN, RALBP1, H4C4, RAD51B, GDF2, RHO, NIM1K, RGS1, LMNA, PAX8, PIGA, YWHAB, PPM1G, DIABLO, NHERF2,
MAPK10, TJP1, PCSK4, PRKAR1A, A1BG-AS1, GPT, RAP1A, TRIP12, TERT, AK6, TLR10, PASK, PI4KB, CDKN1A, RALA, EIF4EBP1, RHOV, CALM3, RGS20, RHOB, CDK6, AMER1, ARL6IP4, KDR, FGR,
WDR83, RAD51, YWHAZ, ALG1L2, CIT, GSK3B, CASK, FLT4, BTRC, MSH2, CCNQ, MED25, CDK16, MAP1LC3B, BIRC5, TNFRSF13C, TP53BP2, FLOT1, CRTC1, TONSL, CYTH3, CTNNB1, TPH1, GRIN2A, LRRC8A,
NFKBIA, RESP18, UAP1, INSR, JUN, NEDD4L, SCRIB, DUSP6, TBXA2R, PPP1R16A, ANXA2, PPM1E, CNKSR3, PCSK9, KNDC1, KRIT1, FAM131B, PRKAA2, BRAP, HSPA9, PROM1, TYR, CRYZL1, RBM15, PPP6C,
HACE1, MYBPC1, SPAST, PTK2, MAP2K1, GDF9, FOXK1, SCYL3, H4C16, FOSB, PAX7, KIF22, GLP1R, STK10, JUND, PPP1R12C, RHOF, ATAD2B, HUWE1, MAGI3, PIM2, CDC34, SKAP2, PIK3CD, HSPA4,
FOXB2, EFNA4, DECR1, AR, IGF1R, ETS2, GRB10, DNAH11, MIB1, PDZD11, CAMK2G, TLN1, SYNRG, RBM5, IL1B, GABPB1, PURA, BMI1, ODC1, SMARCA2, STK3, ARRB2, FGFR3, RAPGEF6, LAS1L,
NFE2L2, PHF2, PLA2G4A, TPH2, AKAP8, ITPR3, TGFBR2, BAG3, YWHAQ, UBE2Z, RSU1, DICER1, SLC11A1, GNL3, NCK1, E2F1, FOXA1, TNK1, RPS27A, PARP4, BAG1, RGS21, XPO6, CUL5, MPRIP,
GATA2, RPS6KA1, DUSP5, MAPK14, NES, TNK2, DOK2, MC1R, GPC3, ZSCAN10, NELFA, ARL13B, BCL2L2, SULT2B1, RASGRP2, SMUG1, ARHGEF1, TNS1, PRR5L, RASL12, TLR1, RAB39A, NR3C1, TSHR, KRT18,
ARF1, NPLOC4, CRB1, MS4A2, ACVR2A, RIC8A, SACK1E, GNAS, ERBIN, RASA2, SMAD5, DLG4, BMP3, SHOC2, MAPK7, SNRPA1, LRRK1, APBB1IP, CLIC6, RALGPS2, JAG1, NFYA, TP53, RGS8, NTRK2,
MCF2, SP1, ARL3, ERBB4, FOXM1, RHOQ, MAP3K15, DUSP16, DMC1, FKBP6, TGFB1I1, RPS6KA6, TOE1, KRAS, CREBBP, ARL16, GPS1, SMG6, PDE3B, INPP5D, TLR4, NEDD4, NCAPG2, XAB2, SCAF4,
EIF2AK3, TPTE2, RHBDL3, IRS4, YBX3, CDK10, TOP1, MUSK, CCNT1, UBE2B, CRY2, GRIN1, TAB2, TGFB1, MLANA, EZH2, SNAI1, BARHL2, VAPB, MARCKS, ACVR1C, FAT3, ARRB1, ARL5B, IL10,
ETNK2, H4C14, PIM3, ERBB2, PRKCZ, TLK2, CLCN6, RASGRP4, MCM2, ALB, NME1, STYXL1, ZNF362, DCT, SLC27A5, H4C6, AFP, SIRT7, DIS3L, H2AX, SASH3, STAT6, UBE2A, GAB1, ATM,
JUNB, BUB1B-PAK6, DVL2, LAMTOR3, FCGR1BP, PLCB3, CWC27, RRAS, RND1, INHBE, PPP2R5B, BIRC8, MAPK13, SCNN1G, CDKN1B, PMAIP1, RGS7, HSPA4L, LSP1, HSPA5, H3-7, SKP1, PLCD1, SMARCC2, STAT1,
PTPRQ, WDR5, RERE, FKBP11, AGTRAP, PLCB4, RBPJ, GRAPL, KEAP1, APC, PIK3C2A, UBE2I, SSTR1, PTGES3, NME8, A2ML1, RND3, TMPRSS2, FGFR4, GP9, KDM2B, DBX2, LEFTY2, SAMD12, PPARA,
CXCL8, SH3KBP1, HSPG2, UBE2D1, MAPK8, NOS3, UBE2D4, FGFR1, PIK3C3, PTPRM, PTPRA, BAG2, PRKCD, CTDP1, PARD3B, RHOH, PPP2R5E, CDKN3, MAP2K7, YWHAG, WAS, TNFRSF10A, DOK7, RTKN, TP53RK,
RPS6KA3, HIF1A, DCAF8, GNA15, PPTC7, DNMT1, CCT3, MED4, SLC9A3, SHANK1, RALGDS, PIM1, DUSP3, TRAF6, CDC42, ANAPC10, PDPK1, LRIT1, RELA, RMDN3, PDP2, CDH2, NOTCH3, HSPA1A, CCNA2,
TSSK3, STK40, LMNB1, PRKCB, RASSF5, RXRA, KIF6, PTK2B, SLC9A1, QKI, KSR2, MAP3K1, RBM27, WWP1, VDAC2, AFF4, SYN1, WEE1, GAPVD1, JAK2, PAIP1, OGT, RASA3, KIF5B, CBLC,
SACK1B, PRKCE, PPM1L, CALM2, TNFSF10, SND1, ASH2L, SLC11A2, VPREB1, SPRY3, MED23, NUMBL, MKI67, PRKCH, SLC9A2, GART, HDAC1, DERL2, CISH, VASP, LATS2, E2F2, LRRK2, EGFLAM, SRRM2,
STAT5A, CASP7, DUSP4, MIB2, AURKB, PDK2, PTGS2, FKBP9, NKRF, CSK, MT-ND1, FOSL2, CBLB, LCP2, BARX2, MRAS, NGF, AXIN1, PTPRF, PTPN13, AKAP1, SGK1, QRICH1, SLC25A16, RASD1,
HSPB1, HSP90AA1, TGFBR1, LRRC1, SYNJ1, GSTP1, PLK1, SHC4, PLG, TH, MAP3K8, BRAF, PTPN6, SOCS1, TRAF3, ARAF, IGF2, PTPRC, PPP2R1A, CLASP1, PAFAH1B1, SAMSN1, MAP2K4, RARA, SMAD4,
GYS2, VPS35, FLT1, CSF1R, FLT3, RASGRF2, STIP1, RHOD, SMG1, PPP1R10, EDA, CALCA, WDR26, GNAI2, JAG2, SMAD3, SDHC, DUSP7, ZBED1, DAB2IP, AKAP13, MRTO4, EFNB1, PPP2CA, PIK3C2G,
PLCZ1, IL2RB, RGS11, LAMTOR2, FGG, CDC20, TSSK6, PIK3C2B, GNA11, LAPTM4B, FBXO42, FZR1, GNRH1, CDK1, MEF2D, BDNF, SLC27A3, RB1, CHUK, SMURF1, BMP2, FGF8, TPCN1, PPM1K, IL4,
TUBG1, HGS, IL9, NF2, BCL6, CSNK2A2, MAPK8IP3, SHC3, MAPK6, CCNE1, F2, EGF, RASGEF1B, CKAP5, IKBKB, GPN2, PARD6A, ACVR1, EYS, WNT2, SOS1, ITSN2, PPEF2, MAPKAP1, SGK2,
GIT1, ABI3, H4C11, NFATC2IP, PPP3CA, FGFR2, PUM1, AHSA1, E2F7, SPP1, PSME3, CYLD, EREG, BMP7, EZR, MLH1, E2F8, TEN1-CDK3, FRAT2, ETV4, PPP2R3A, RBM23, GEM, CDC25A, PPP1CB,
PPP1CC, PLCE1, PTPN7, DOK5, RALGPS1, KIF9, UAP1L1, SON, KIF20B, LEFTY1, PPARG, ATXN2L, ITGA2B, KIDINS220, LTK, DDX41, NCOA3, EDNRB, PRKACA, SH3BP5, LOX, PRKACG, RAP2A, BCL2, AKTIP,
AGGF1, FZD10, TWIST1, GRK2, LIMD2, PHB1, ROS1, TGFB3, PTPN4, SERPINE2, ADNP, CTNND1, TRAF5, E2F4, CDKN2D, PRDM10, CUL2, HNF4G, HSPH1, RAB2A, CDK9, PTPN12, CASP8, MAPK3, DNAJC17,
SSH3, SORBS3, PPP2R2C, LRPAP1, ITGB1BP2, RCE1, PTF1A, CLPB, CXCL12, ABI1, KAT2B, PDX1, APAF1, PAPSS1, ITPKB, MYCN, PTPRZ1, RHBDL1, UBA2, BRD2, HNF4A, VAV2, TNS3, IDH1, TAMALIN,
MED12, ITK, CTRB1, HDAC2, ZBED4, CDC5L, PDP1, RGL2, MYLK, PDK1, TRIB2, SSTR5, NRAS, PLCB1, KDM5C, MAP3K11, TLX2, ADAM17, SLC2A1, ALDH7A1, APC2, ARL8B, FKBP8, CLNS1A, INPPL1,
ANXA7, PCF11, AKT2, PXN, CTR9, MALT1, ICAM1, DHX8, KIFC1, NHERF1, HUNK, SH2D2A, POLR1G, MANF, MELK, TYMS, RAB12, UBE2U, PPM1B, ANKRD44, LIF, TP53BP1, FOSL1, ANKRD27, INTS10,
TBP, CCL11, EYA3, HK1, ABCB5, GATA4, PLA2G4E, MAP3K3, SRGAP2, EEF1A1, PAX3, SQSTM1, WNT1, PARP1, MPDZ, LDHA, TSSK4, PPP2R2D, H4C2, AGT, PPP2R3C, GNAQ, GTF2E1
